Gene list: Nucleotide Metabolism WP321
Species: Saccharomyces cerevisiae
Database: YeastEnrichr library WikiPathways 2018
Set type: genes taking part in a curated pathway

Genes (9):
- ADE13 (adenylosuccinase ADE13)
- IMD4 (IMP dehydrogenase IMD4)
- MIP1 (DNA-directed DNA polymerase gamma MIP1)
- POL1 (DNA-directed DNA polymerase alpha catalytic subunit POL1)
- POL3 (DNA-directed DNA polymerase delta POL3)
- PRS2 (ribose phosphate diphosphokinase subunit PRS2)
- PRS3 (ribose phosphate diphosphokinase subunit PRS3)
- RNR3 (ribonucleotide-diphosphate reductase subunit RNR3)
- SPE3 (spermidine synthase)
